Organism: Danio rerio
Source: Alliance of Genome Resources disease annotations
Evidence codes: IEA electronic annotation

Associated genes (1):
- fkrp (fukutin related protein): implicated via orthology, IEA based on FKRP (Hsa), Fkrp (Mmu)

Disease: muscular dystrophy-dystroglycanopathy type B5
A congenital muscular dystrophy characterized by autosomal recessive inheritance of muscular dystrophy with variable penetrance of intellectual disability and structural brain abnormalities that has material basis in homozygous or compound heterozygous mutation in the FKRP gene on chromosome 19q13.3.
Identifier: DOID:0110635
Synonyms: congenital muscular dystrophy 1C; congenital muscular dystrophy-dystroglycanopathy with or without impaired intellectual development, type B5; congenital muscular dystrophy, FKRP-related; MDC1C; MDDGB5; muscular dystrophy-dystroglycanopathy (congenital with or without impaired intellectual development), type B, 5
Parent terms: is a autosomal recessive disease; is a muscular dystrophy-dystroglycanopathy type B
